Relations of Homo sapiens OR11L1 in MSigDB transcription factor motif sets, through Pathway Commons

OR11L1 has its expression controlled by NF1.